protein localization to basolateral plasma membrane
Homo sapiens, miEAA, miRPathDB GO Biological process mature

microRNAs (2):
- hsa-miR-103a-3p
- hsa-miR-107
